Organism: Homo sapiens
Source: miEAA, NPInter mature

microRNAs (56):
hsa-miR-100-3p, hsa-miR-103a-2-5p, hsa-miR-106a-3p, hsa-miR-107, hsa-miR-1179, hsa-miR-1257, hsa-miR-1264, hsa-miR-1272, hsa-miR-1278, hsa-miR-128-3p, hsa-miR-1301-3p, hsa-miR-132-3p, hsa-miR-150-3p, hsa-miR-154-3p, hsa-miR-183-3p, hsa-miR-186-3p, hsa-miR-193b-3p, hsa-miR-196a-3p, hsa-miR-1976, hsa-miR-212-5p, hsa-miR-214-3p, hsa-miR-26a-1-3p, hsa-miR-26a-2-3p, hsa-miR-27a-3p, hsa-miR-27b-3p,
hsa-miR-301b-3p, hsa-miR-3167, hsa-miR-373-3p, hsa-miR-374a-3p, hsa-miR-382-3p, hsa-miR-4280, hsa-miR-4293, hsa-miR-4310, hsa-miR-4328, hsa-miR-493-3p, hsa-miR-501-3p, hsa-miR-509-3p, hsa-miR-512-3p, hsa-miR-548a-5p, hsa-miR-548b-3p, hsa-miR-548i, hsa-miR-548l, hsa-miR-548m, hsa-miR-548n, hsa-miR-548t-5p, hsa-miR-548w, hsa-miR-548x-3p, hsa-miR-616-3p, hsa-miR-629-3p, hsa-miR-634,
hsa-miR-761, hsa-miR-764, hsa-miR-873-5p, hsa-miR-876-3p, hsa-miR-888-3p, hsa-miR-96-3p

microRNA set: WDR36
